Organism: Homo sapiens
Source: Enrichr library Elsevier Pathway Collection
Set type: genes taking part in a curated pathway
Resource: http://www.transgene.ru/disease-pathways/

Genes (9):
- AIRE (autoimmune regulator)
- CASR (calcium sensing receptor)
- EDN1 (endothelin 1)
- FAM111A (FAM111 trypsin like peptidase A)
- GATA3 (GATA binding protein 3)
- GCM2 (GCM transcription factor 2)
- PTH (parathyroid hormone)
- SOX3 (SRY-box transcription factor 3)
- TBCE (tubulin folding cofactor E)

Gene set: Proteins Involved in Hypoparathyroidism
